Relations of Homo sapiens GPSM2 in MSigDB transcription factor motif sets, through Pathway Commons

GPSM2 has its expression controlled by DBP; ZBTB18.